PD082652
Homo sapiens, Probes & Drugs

Targets (12):
- PRKCA (protein kinase C alpha): biochemical pActivity 4.05
- PRKCB (protein kinase C beta): biochemical pActivity 4.05
- PRKCD (protein kinase C delta): biochemical pActivity 4.05
- PRKCE (protein kinase C epsilon): biochemical pActivity 4.05
- PRKCG (protein kinase C gamma): biochemical pActivity 4.05
- PRKCH (protein kinase C eta): biochemical pActivity 4.05
- PRKCI (protein kinase C iota): biochemical pActivity 4.05
- PRKCQ (protein kinase C theta): biochemical pActivity 4.05
- PRKCZ (protein kinase C zeta): biochemical pActivity 4.05
- PRKD1 (protein kinase D1): biochemical pActivity 4.05
- PRKD3 (protein kinase D3): biochemical pActivity 4.05
- TOP1 (DNA topoisomerase I): biochemical pActivity 7.26
